Organism: Mus musculus
Source: MSigDB 2026.2.Mm, Mammalian Phenotype Ontology

Members (288):
Apc2, Foxp2, En1, Hivep2, Dab2ip, Plxna2, Npc2, Atp6v0a1, Sun1, Tmem67, Ank3, Dab1, Acer3, Afg3l2, Ireb2, Sema4c, Arsa, Cadps2, Serpine2, Pole4, Grin2c, Dner, Pex2, Stub1, Ank1,
Spg11, Prex2, Sil1, Cep290, Pax5, Ppt2, Fgfr1, Ugt8a, Nfib, Htra2, Atrn, Wdr81, Rora, Grid2, Atxn2, Otx1, Astn1, Ccr10, Vldlr, Hexb, Ndufs4, Myh10, Cend1, Atxn3, Gnptab,
Shank2, Car8, Klhl1, Ahi1, Bmi1, Kif14, Taco1, Hgs, Erbb3, Srrm3, Gjc2, Prkab1, Ptch1, Enho, Akap12, Slc9a1, Dpysl5, Ap4b1, Tpp1, Cacna2d2, Phyhipl, 1600014C10Rik, Arcn1, Arsg, Rreb1,
Clcc1, Camk4, Atm, Stk38l, Dscam, Epm2a, Rpl27a, Slc1a3, Plp1, Plaa, Sptbn2, Lrp8, Chd7, Qki, Npc1, Napa, Gabrb3, Plcb4, Prkcg, Fbxo41, Cntnap1, Kcnd3, Psap, Kl, Akt3,
Elp2, Kndc1, Aifm1, Myo5a, Lrp2, Atf2, Adgrg1, Ankfy1, Cers1, Kcnj6, Usp14, Pax6, Reln, Atxn1, Cit, Zbtb18, Krt1, Aars1, Trpc3, Pnkp, Gas1, Dgkg, Ncoa1, Hgsnat, Sacs,
Lmx1a, Ten1, Agtpbp1, Acp2, Wdr45, Zic1, Pomgnt1, Gm2a, Wnt1, Ntrk2, Atxn7, Map1a, Zic3, Pianp, Cp, Ppt1, L1cam, Ndufa1, Btbd9, Herc1, Fmr1, Immt, Ccnd2, Cmya5, Fkrp,
Morc2a, Golga2, Gnpat, Pitpna, Casp3, Cacna1a, Slc9a6, Hsd17b4, Mapk8ip2, Trim2, Pdyn, Tmem176b, Cstb, Ube4b, Adamts4, Vim, Eef1a2, Atp1b2, Met, Edaradd, Tor1a, Map2, Mecp2, Cdkn2c, Lyst,
Tubb4a, Inpp4a, Glrb, Marveld1, Ap5z1, Cdk5r1, Matr3, Thrb, Npas3, Zfyve26, Rmdn3, Pou1f1, Pvalb, Fubp1, Lmnb2, Neurod4, Gmppa, Inpp5a, Sumf1, Bcl2l2, Glb1, Atp7a, Prmt8, Nr1d1, Abl1,
Ip6k3, Skor2, Acbd5, Aff1, Plxnb2, B4galt2, Khdrbs1, Il1rapl1, Chp1, Twnk, Pi4k2a, Slc25a46, Ctnna2, Smpd1, Ass1, Cntn1, Mast1, Pfdn5, Pds5a, Lpin2, Unc5c, Egfr, Nfia, Clec16a, Zfp212,
Cln3, Abcd2, Atoh1, Crybb2, Fgf17, Cacna1g, Coq8a, Herc2, Bicd2, Gli2, Dnm1, Lgi1, Cbln1, Gpr37l1, Naglu, Rb1, Micu1, Gli3, Susd4, Zic4, Foxb1, Scn8a, Atp2b2, Chmp1a, Pura,
Prnp, Fzd4, Stard9, Fign, Eif2b5, Gnas, Pafah1b1, En2, Zfp423, Phyh, Clp1, Cers2, Map1b, Idua, Cxcr4, Mid1, Cdk5, Aga, Pomk, Mks1, Sorcs2, Wwox, Rogdi, Sgce, Ebf2,
Tmem161b, Mtcl1, Als2, Sparcl1, Tnik, Msx2, Galt, Trp53, Fa2h, Fuca1, Mthfr, Scyl1, Clcn7

Set: MP_ABNORMAL_CEREBELLAR_CORTEX_MORPHOLOGY
any structural anomaly of the thin mantle of grey matter that covers the surface of each cerebral hemisphere, including the six layers of nerve cells and the nerve pathways that connect them; together, these regions are responsible for the processes of conscious thought, perception, emotion and memory as well as advanced motor function
Exact source: MP:0004097
